GO term: L-aspartate transmembrane transporter activity
Species: Sus scrofa
Database: Gene Ontology annotations
Description: Enables the transfer of L-aspartate from one side of a membrane to the other. L-aspartate is the anion derived from aspartic acid.
Identifier: GO:0015183
Parent terms: is a acidic amino acid transmembrane transporter activity; is a L-amino acid transmembrane transporter activity; is a C4-dicarboxylate transmembrane transporter activity
Child terms with annotated genes: aspartate:glutamate, proton antiporter activity (1)
Aspect: molecular function
Evidence codes: IBA biological aspect of ancestor; IEA electronic annotation; ISS sequence or structural similarity

Genes annotated directly (4):
- SLC1A4 (solute carrier family 1 member 4): enables, IBA; IEA
- SLC1A6 (solute carrier family 1 member 6): enables, IEA
- UCP2 (uncoupling protein 2): enables, IEA; ISS
- SLC1A1 (solute carrier family 1 member 1): enables, IEA

Genes annotated directly: enables, IBA (4):
SLC1A5, SLC25A12, SLC25A13, SLC25A22
